Organism: Mus musculus
Source: miEAA, GO Annotations indirect mature

microRNAs (17):
mmu-let-7b-5p, mmu-miR-1199-5p, mmu-miR-1224-5p, mmu-miR-130b-3p, mmu-miR-181b-5p, mmu-miR-1967, mmu-miR-210-3p, mmu-miR-290a-5p, mmu-miR-292a-5p, mmu-miR-298-5p, mmu-miR-29b-2-5p, mmu-miR-340-3p, mmu-miR-466l-3p, mmu-miR-706, mmu-miR-709, mmu-miR-742-3p, mmu-miR-7b-5p

microRNA set: tolerance induction to self antigen (GO:0002513)
